Relations of Homo sapiens ADAM23 in MSigDB transcription factor motif sets, through Pathway Commons

ADAM23 has its expression controlled by E2F1; FOXI1; FOXJ2; GTF3A; IRF1; MAFG; MEF2A; NFE2L1; POU3F1; SP1; STAT5A; STAT6.